poly(beta-D-mannuronate) lyase activity
Pseudomonas aeruginosa PAO1, Gene Ontology annotations

Catalysis of the reaction: polysaccharides containing beta-D-mannuronate residues = oligosaccharides with 4-deoxy-alpha-L-erythro-hex-4-enopyranuronosyl end. This reaction is the eliminative cleavage of polysaccharides containing beta-D-mannuronate residues to give oligosaccharides with 4-deoxy-alpha-L-erythro-hex-4-enopyranuronosyl groups at their ends.

Identifier: GO:0045135
Parent terms: is a carbon-oxygen lyase activity, acting on polysaccharides
Aspect: molecular function
Evidence codes: EXP inferred from experiment; IEA electronic annotation

Genes annotated directly (1):
- algL (alginate lyase): enables, EXP PMID:23215237; IEA
